Phenotype: abnormal NK T cell number
Species: Mus musculus
Database: Mouse Genome Informatics, Mammalian Phenotype annotations of single-gene genotypes
Description: deviation from the normal number of the distinct lineage of T cells expressing natural killer cell markers and having T cell receptors characterized by the usage of a restricted repertoire of variable region gene segments
Identifier: MP:0008038
Synonyms: abnormal natural killer T cell number; abnormal natural killer T lymphocyte number; abnormal natural killer T-cell number; abnormal natural killer T-lymphocyte number; abnormal natural T cell number; abnormal NK T lymphocyte number
Parent terms: is a abnormal NK T cell morphology; is a abnormal alpha-beta T cell number; is a abnormal effector T cell number
Child terms with annotated genes: increased NK T cell number (45); decreased NK T cell number (78); abnormal CD4-negative NK T cell number (18); abnormal CD4-positive NK T cell number (20); abnormal Ly6C-positive NK T cell number (8)

Genes whose perturbation gives this phenotype (2):
- Il15 (interleukin 15): Il15<m1Hwata>/Il15<m1Hwata> PMID:22346732
- Prdx1 (peroxiredoxin 1): Prdx1<tm1Rave>/Prdx1<tm1Rave> PMID:12891360

Further genes annotated to more specific terms (110):
1700016L21Rik, Abcg8, Adrb3, Arb2a, Arhgef1, Arpc1b, Asb1, Atad2b, Atf2, Babam1, Bach2, Bahd1, Btbd1, Card11, Ccr4, Ccr5, Cd1, Cd1d1, Cd247, Cd38, Cd52, Chd7, Clpp, Cog6, Col7a1,
Cxcl16, Cxcr2, Dclre1c, Dph6, Elf4, Fam3a, Gimap5, Gimap6, Gmds, Gpr83, Hbs1l, Hhat, Id2, Ifng, Il15ra, Il17rb, Il2rb, Itgb2, Itk, Jak3, Kdelr1, Kmt2e, Krtap8-1, Lcp2, Lmbr1l,
Ltbr, Lyst, Map3k14, Mfng, Mirc14, Ncf2, Nfil3, Nfkb1, Nhej1, Nub1, Nudcd3, Pax5, Pcsk1, Pdgfc, Pdia6, Pepd, Pik3r1, Pip4p1, Pld4, Ppp3cb, Prkab1, Prkcq, Prkdc, Prss54, Prss57,
Psmb11, Ptprc, Rag2, Rasal3, Relb, Rhobtb1, Rhoh, Sesn1, Sh2d1a, Sik3, Sms, Socs1, Spns2, Spred1, Stat1, Stim1, Stk26, Tap2, Tbk1, Tbx21, Tcra, Tcra-J, Themis, Tle4, Tmem150b,
Tox, Tppp3, Traj18, Txnip, Ubd, Ube3c, Vav1, Zbtb16, Zfp335, Zfp683
